Gene set: GOBP_OOCYTE_DIFFERENTIATION
Species: Mus musculus
Database: MSigDB 2026.2.Mm, GO biological process
Description: oocyte differentiation
Exact source: GO:0009994

Members (71):
- Pld6 (phospholipase D family member 6)
- Dmc1 (DNA meiotic recombinase 1)
- Zar1l (zygote arrest 1-like)
- Grb14 (growth factor receptor bound protein 14)
- Igf1 (insulin-like growth factor 1)
- Gdf9 (growth differentiation factor 9)
- Aurka (aurora kinase A)
- Npr2 (natriuretic peptide receptor 2)
- Ctnnb1 (catenin beta 1)
- Tut4 (terminal uridylyl transferase 4)
- Ythdc2 (YTH domain containing 2)
- Ythdf2 (YTH N6-methyladenosine RNA binding protein 2)
- Oog1 (oogenesin 1)
- Zar1 (zygote arrest 1)
- Inhbb (inhibin beta-B)
- Bcl2 (B cell leukemia/lymphoma 2)
- Tdrkh (tudor and KH domain containing protein)
- Tdrd6 (tudor domain containing 6)
- Plcb1 (phospholipase C, beta 1)
- Meioc (meiosis specific with coiled-coil domain)
- Oosp2 (oocyte secreted protein 2)
- Nppc (natriuretic peptide type C)
- Ptk2b (PTK2 protein tyrosine kinase 2 beta)
- Mos (Mos proto-oncogene, serine/threonine kinase)
- Ppp2r1a (protein phosphatase 2, regulatory subunit A, alpha)
- Npm2 (nucleophosmin/nucleoplasmin 2)
- Ezhip (EZH inhibitory protein)
- Lsm14b (LSM family member 14B)
- Foxo3 (forkhead box O3)
- Wnt4 (WNT family member 4)
- Fancb (Fanconi anemia, complementation group B)
- Pde3a (phosphodiesterase 3A, cGMP inhibited)
- Tdrd1 (tudor domain containing 1)
- Dazl (deleted in azoospermia-like)
- Insl3 (insulin-like 3)
- Trip13 (thyroid hormone receptor interactor 13)
- Bnc1 (basonuclin zinc finger protein 1)
- Pde5a (phosphodiesterase 5A, cGMP-specific)
- Rec8 (REC8 meiotic recombination protein)
- Fbxo5 (F-box protein 5)
- Washc5 (WASH complex subunit 5)
- Sohlh2 (spermatogenesis and oogenesis specific basic helix-loop-helix 2)
- Ccnb1 (cyclin B1)
- Sirt2 (sirtuin 2)
- Shb (src homology 2 domain-containing transforming protein B)
- Dcaf13 (DDB1 and CUL4 associated factor 13)
- Zfx (zinc finger protein X-linked)
- Cdc25b (cell division cycle 25B)
- Washc1 (WASH complex subunit 1)
- Dmrt1 (doublesex and mab-3 related transcription factor 1)
- Bcas2 (BCAS2 pre-mRNA processing factor)
- Tut7 (terminal uridylyl transferase 7)
- Zp3 (zona pellucida glycoprotein 3)
- Brca2 (breast cancer 2, early onset)
- Ereg (epiregulin)
- Lgr5 (leucine rich repeat containing G protein coupled receptor 5)
- Rab24 (RAB24, member RAS oncogene family)
- Sohlh1 (spermatogenesis and oogenesis specific basic helix-loop-helix 1)
- Pabpc1l (poly(A) binding protein, cytoplasmic 1-like)
- Rxfp2 (relaxin/insulin-like family peptide receptor 2)
- Tdrd7 (tudor domain containing 7)
- Asb7 (ankyrin repeat and SOCS box-containing 7)
- Ednra (endothelin receptor type A)
- Rps6ka2 (ribosomal protein S6 kinase A2)
- Atm (ataxia telangiectasia mutated)
- Cyp51 (cytochrome P450, family 51)
- Kmt2d (lysine (K)-specific methyltransferase 2D)
- Tdrd5 (tudor domain containing 5)
- Edn1 (endothelin 1)
- Zglp1 (zinc finger, GATA-like protein 1)
- Wee2 (WEE1 homolog 2 (S. pombe))
